UFSP2 (Homo sapiens): relations recorded in curated interaction databases

UFSP2 interacts with ADAM18 (BioGRID) [PMID 33961781]; AMIGO1 (BioGRID) [PMID 33961781]; AMIGO3 (IntAct/BioGRID) [PMID 28514442, 33961781]; APOBEC1 (IntAct/BioGRID) [PMID 32296183]; ARFGAP1 (IntAct/BioGRID) [PMID 28514442, 33961781]; ASCC1 (BioGRID) [PMID 25219498]; ASIC1 (IntAct/BioGRID) [PMID 28514442, 33961781]; ASIC4 (IntAct/BioGRID) [PMID 28514442, 33961781]; ATG4A (BioGRID) [PMID 33961781]; BTN3A2 (BioGRID) [PMID 33961781]; BTN3A3 (BioGRID) [PMID 33961781]; CAPN1 (BIND/HPRD) [PMID 12358155]; CCDC107 (BioGRID) [PMID 33961781]; CD244 (BioGRID) [PMID 26186194, 33961781]; CD27 (BioGRID) [PMID 33961781]; CD79A (IntAct/BioGRID) [PMID 28514442, 33961781]; CDH5 (BioGRID) [PMID 33961781]; CDHR5 (IntAct/BioGRID) [PMID 28514442, 33961781]; CEACAM21 (BioGRID) [PMID 33961781]; CFTR (IntAct) [PMID 36012204]; CHMP6 (BioGRID) [PMID 33961781]; CLRN2 (BioGRID) [PMID 33961781]; CLSTN2 (BioGRID) [PMID 33961781]; COMT (BioGRID) [PMID 33961781]; CPD (IntAct/BioGRID) [PMID 28514442, 33961781].
UFSP2 interacts with CYBC1 (BioGRID) [PMID 33961781]; DDRGK1 (BioGRID) [PMID 33961781]; DLK1 (BioGRID) [PMID 33961781]; DUOXA2 (BioGRID) [PMID 33961781]; EMC2 (BioGRID) [PMID 33961781]; FAM177A1 (IntAct/BioGRID) [PMID 26186194, 28514442, 33961781]; FAS (IntAct/BioGRID) [PMID 26186194, 28514442, 33961781]; FAXC (BioGRID) [PMID 33961781]; FMR1NB (BioGRID) [PMID 33961781]; GPRC5B (BioGRID) [PMID 33961781]; GRIN2A (BioGRID) [PMID 33961781]; HLA-B (BioGRID) [PMID 33961781]; HLA-C (IntAct/BioGRID) [PMID 26186194, 28514442, 33961781]; HLA-DMB (BioGRID) [PMID 33961781]; HM13 (BioGRID) [PMID 33961781]; HSCB (IntAct/BioGRID) [PMID 28380382]; IGSF6 (BioGRID) [PMID 33961781]; IL27RA (BioGRID) [PMID 33961781]; ILVBL (BioGRID) [PMID 33961781]; KCNJ6 (IntAct/BioGRID) [PMID 28514442, 33961781]; KDF1 (BioGRID) [PMID 33961781]; KIR2DS2 (BioGRID) [PMID 33961781]; KIR3DL2 (IntAct/BioGRID) [PMID 28514442, 33961781]; KIR3DL3 (BioGRID) [PMID 33961781]; LGALS9 (BioGRID) [PMID 31995728].
UFSP2 interacts with LIG4 (BioGRID) [PMID 22990118]; LMO1 (IntAct/BioGRID) [PMID 32296183]; LRATD2 (BioGRID) [PMID 33961781]; LRIG1 (BioGRID) [PMID 33961781]; MCOLN2 (BioGRID) [PMID 33961781]; NAPG (IntAct/BioGRID) [PMID 28514442, 33961781]; NDRG4 (BioGRID) [PMID 33961781]; NPL (BioGRID) [PMID 33961781]; ODR4 (BioGRID) [PMID 28162770]; OSTM1 (BioGRID) [PMID 33961781]; OTULINL (BioGRID) [PMID 31056421]; PCDHA12 (BioGRID) [PMID 33961781]; PCDHA4 (IntAct/BioGRID) [PMID 28514442, 33961781]; PCDHB3 (BioGRID) [PMID 33961781]; PLPPR2 (BioGRID) [PMID 33961781]; PLXDC2 (IntAct/BioGRID) [PMID 28514442, 33961781]; PODXL2 (BioGRID) [PMID 33961781]; PRKN (BioGRID) [PMID 35256949, 35509820]; PTPRCAP (BioGRID) [PMID 33961781]; RAB33B (BioGRID) [PMID 33961781]; REEP5 (BioGRID) [PMID 33961781]; RETREG3 (BioGRID) [PMID 33961781]; RUSF1 (BioGRID) [PMID 33961781]; SAAL1 (BioGRID) [PMID 33961781]; SAYSD1 (BioGRID) [PMID 33961781].
UFSP2 interacts with SEC61B (BioGRID) [PMID 35271311]; SEC62 (BioGRID) [PMID 33961781]; SGCA (BioGRID) [PMID 33961781]; SIGLEC12 (IntAct/BioGRID) [PMID 28514442, 33961781]; SIGLEC5 (IntAct/BioGRID) [PMID 28514442]; SLAMF1 (BioGRID) [PMID 26186194, 33961781]; SLC16A11 (IntAct/BioGRID) [PMID 28514442, 33961781]; SLC51B (BioGRID) [PMID 33961781]; SLCO1B1 (BioGRID) [PMID 33961781]; SORT1 (IntAct/BioGRID) [PMID 26496610]; SPACA9 (BioGRID) [PMID 33961781]; SYNCRIP (IntAct/BioGRID) [PMID 26496610]; TCL1A (BioGRID) [PMID 33961781]; TIGIT (BioGRID) [PMID 33961781]; TMEM9B (BioGRID) [PMID 33961781]; TMX1 (IntAct/BioGRID) [PMID 28514442, 33961781]; TRIM67 (BioGRID) [PMID 36215168]; TYROBP (BioGRID) [PMID 33961781]; VASN (IntAct/BioGRID) [PMID 28514442, 33961781]; VAT1L (IntAct/BioGRID) [PMID 28514442, 33961781]; VSIG1 (BioGRID) [PMID 33961781]; ZNG1B (BioGRID) [PMID 33961781].